Organism: Homo sapiens
Source: Harmonizome dataset Klijn et al., Nat. Biotechnol., 2015 Cell Line Gene CNV Profiles
Set type: cell line
Association: gene-cell line associations by copy number variation of gene across cell lines
Measurement: copy number variation by microarray

High copy number (408):
ATXN2, BRAP, ACAD10, ALDH2, GIT2, TCHP, C12orf76, LOC100508329, ANKRD13A, MORN3, ORAI1, TCTN1, PPTC7, RAD9B, CLCNKB, VPS29, MYL2, MAPKAPK5-AS1, CCDC63, GLTP, IFT81, PPP1CC, HVCN1, MAPKAPK5, VHRT,
KDM2B, ATP2A2, GPN3, ARPC3, FAM216A, ANAPC7, PTPN11, ZNF84, ZNF140, HECTD4, ZNF10, ANHX, ZNF268, ZNF605, TRAFD1, NAA25, ADAM1A, TMEM116, ERP29, MIR3657, TMEM120B, CAMKK2, RPL6, DRC10, PLBD2,
RITA1, SLC8B1, TPCN1, SDS, DDX54, SDSL, CFAP73, TRPV4, MIR4497, ZNF26, LHX5, ANAPC5, RNF34, LOC100287944, FAM222A, FAM222A-AS1, ATP6V0A2, TCTN2, RFX4, RPH3A, CLIP1, CABP1, LOC100505978, P2RX7, CDK2AP1,
MTRFR, P2RX4, DDX55, EIF2B1, COX6A1, GAS2L3, NR1H4, MED13L, TAOK3, SRSF9, DYNLL1, NRAV, TRIAP1, GATC, POP5, COQ5, RNF10, LOC440117, GTF2H3, SLC17A8, LINC00943, LINC00944, PMCH, ZCCHC8, RSRC2,
PARPBP, TMED2, TCP11L2, POLR3B, NUP37, SUDS3, STAB2, OASL, MIR1302-1, PEBP1, SSH1, MIR619, GARIN6, RILPL1, CORO1C, MIR3908, DAO, PAH, MIR620, TMEM119, ISCU, CLIP1-AS1, USP30, USP30-AS1, ALKBH2,
UNG, SCYL2, SELPLG, MIR4496, LINC00485, RIC8B, ASCL1, RAB35, VSIG10, MIR4304, C12orf42, WASHC3, MIR1178, LOC100507091, SNRNP35, ARL6IP4, OGFOD2, ABCB9, GNPTAB, PITPNM2, SBNO1, IGF1, VPS37B, HIP1R, MIR1827,
VPS33A, ACTR6, GLT8D2, HCFC2, CHPT1, DRAM1, SYCP3, UTP20, DEPDC4, NT5DC3, BICDL1, WSB2, TDG, CCDC62, TTC41P, GOLGA2P5, SLC5A8, LOC732360, RILPL2, KNTC1, RFC5, MPHOSPH9, PRDM4, BLTP3B, MYBPC1,
GCN1, MIR4498, LOC100293704, KMT5A, WASHC4, SLC41A2, TMEM263, CRY1, MTERF2, NOPCHAP1, ALDH1L2, UQCC6, NFYB, HSP90B1, SPIC, MIR4472-2, MIR3652, CIT, MSI1, APPL2, ARL1, NUAK1, ASCL4, PXN, DENR,
RPLP0, PXN-AS1, SIRT4, PLA2G1B, RNU4-2, RNU4-1, CKAP4, HCAR3, HCAR1, HCAR2, C12orf75, TXNRD1, EID3, SPPL3, LOC644669, LRRC30, RASAL1, ANKRD62P1-PARP4P3, TPTEP1, CCT8L2, IL21, FGF5, ZNF519, TRPC3, CETN4P,
BBS12, MIR3156-2, PP12613, SMIM43, SART3, FGF2, SEC31A, PIEZO2, THAP9-AS1, BBS7, NUDT6, EXOSC9, LINC00667, ZBTB14, THAP9, MIR4317, LINC00526, CCNA2, GNAL, LIN54, SLC35G4, ANXA5, CEP192, HMGCS1, CCL28,
AFG3L2, TSPAN5, ANKRD30B, CHMP1B, HLA-DRB5, PWP1, PRELID3A, VAPA, RAB31, LOC100653245, LOC100507487, PRDM8, TXNDC2, COPS4, SEH1L, PLAC8, POTEC, ANKRD20A5P, LOC100192426, TUBB6, C18orf61, IMPA2, SPIRE1, HPSE, CXADRP3,
MPPE1, SCD5, ANKRD62, SDHDP1, LINC00575, GACAT2, CIDEA, PSMG2, CEP76, ROCK1P1, MANBA, COQ2, PPP4R1, RAB12, PTPN2, MIR575, MTCL1, HLA-DRB4, HLA-DRB3, RALBP1, ANKRD12, NDUFV2, NOCT, ELF2, USP14,
HLA-DRB1, NAA15, TWSG1, CETN1, LOC100507388, PARM1, BTC, NDUFC1, THOC1, HLA-DRB6, MGARP, RAB33B, CYP4F35P, CLUL1, SETD7, RHOF, COLEC12, DLGAP1-AS5, ANO4, FHIP1A, PRSS48, LINC00470, LOC100505685, DLGAP1-AS3, DDX60L,
MYOM1, MGST2, DLGAP1-AS1, DLGAP1-AS2, AREG, LPIN2, LOC727896, GATB, ADCYAP1, TGIF1, LOC100505592, CDKN2AIP, MYL12A, EPGN, MYL12B, CXCL2, EMILIN2, ACACB, ZDHHC11, LOC389247, ING2, EREG, PPBPP2, CXCL3, CXCL5,
LOC391722, MTHFD2L, LOC728175, BRD9, DNAH10, SMCHD1, PPBP, DENND5B, TSPAN11, AMN1, ETFBKMT, FLJ13224, SINHCAF, MIR3147, FHDC1, DENND5B-AS1, PF4, CXCL1, TMEM132B, DDX11-AS1, PF4V1, DDX11, METTL4, H3-5, CXCL6,
XKR3, TRIP13, ZDHHC11B, NDC80, LOC100509445, DLGAP1, CXCL8, TYMSOS, AHRR, CBX3P2, LOC100506688, RBAKDN, EXOC3-AS1, RESF1, IRX1, CEP72, ZNF716, RBAK-RBAKDN, RBAK, TSG1, EXOC3, LOC401357, OR7E2P, PRSS23, MIR4456,
SLC9A3-OT1, ARL9, EPHA7, LOC100130849, OVOS2P, BICD1, LOC100288152, SLC9A3

Low copy number (982):
SIPA1L3, LOC644554, LOC100631378, ZNF573, WDR87, DEPDC5, MIR510, MIR509-2, MIR509-3, MIR514B, MIR509-1, NF2, ZCCHC14, MIR1207, LINC00954, PNPLA7, NSMF, STK11, ZNF607, ENTPD8, FBXO27, MIR4758, LOC284412, LYRM9, ASIC2,
ZNF569, IGFL3, LOC400706, CEACAM8, AA06, VASP, NOS2, ZNF570, TNFAIP1, LOC646862, PARD3B, ZNF793, CEACAM21, ZNF324, ZNF446, ZFP30, ZNF781, ZNF540, ZNF571, LOC400692, ZNF571-AS1, RPS5, ZSCAN22, A1BG, IFT20,
LIG3, KCNH2, RFFL, A1BG-AS1, ZNF497, ZNF225, ZNF224, ZNF284, LOC100379224, MIR4754, ZNF837, TMEM97, ZNF234, ZNF584, LOC100506634, ZNF324B, ZNF132, CEACAM1, CHPF2, SMARCD3, MIR671, IGFL2, TMEM253, ATP6V0E2, ZNF780B,
ZNF780A, ZNF546, ZNF383, ZNF223, TMEM98, ZNF230, ZNF222, LAMA5, ZNF585B, ZNF226, ZNF155, ZNF585A, ZNF862, ZNF219, TTC32, ATP6V0E2-AS1, MIR2114, ZNF783, CORO6, LOC155060, TMEM176A, TMEM176B, TP53I13, GIT1, ANKRD13B,
ABHD15, AOC1, NOS3, PPY2P, PYY2, ZNF112, CCL13, CCL1, ZNF45, ZNF221, ZNF227, ZNF233, PGBDF, RASL10B, GAS2L2, ZNF235, SH3GL1P2, RNASE2, ACTR3B, SCARNA2, SH3BP4, KRT18P55, ZNF830, BSPH1, PCAT19,
LRRC37BP1, MMP28, TBC1D29P, LOC100507513, GPR61, SULT2A1, SNAR-C1, SNAR-A1, SNAR-C4, SNAR-A12, SNAR-A3, SNAR-C3, SNAR-A2, SNAR-C2, SNAR-A13, SNAR-C5, SSPOP, WSB1, WDR86-AS1, WDR86, TMEM167B, ZNF467, LOC100505715, SLC39A2, ZNF767P,
MYO1D, CCT6B, CCL7, CCL11, CCL2, RNY1, PDIA4, MIR4522, RNY3, SUPT16H, PSMD11, CDK5R1, CRYGN, NLK, RDM1, LYZL6, CCL5, METTL17, ZNF398, SNORD8, SNORD9, MIR3907, RPGRIP1, SLC35G3, H4C7,
H3C7, SALL2, H4C6, CRYBA1, LAMTOR5, NUFIP2, ZNF746, ZNF777, RNY4, POLDIP2, HEATR9, METTL3, SDR39U1, TAF15, PTGFRN, GNAI3, SLFN5, CHD8, TOX4, MIR606, KRABD3, OR5AU1, GZMB, OR13J1, GZMH,
C17orf75, ZNF404, RNASE1, TAF13, H1-3, MIR632, ZNF207, RNASE4, ANG, SUZ12P1, RAB2B, RNASE2CP, CIMAP3, MIR197, NUB1, CMA1, CTSG, CHIA, RNASE3, ACTR3C, CCL8, TAOK1, OR10G2, TENT5C, SLC6A4,
H2AC8, BLMH, H2BC8, MIR514A2, MIR514A1, MIR514A3, H3C6, RPL13AP17, TMIGD1, CHIAP2, AKNAD1, EDDM3A, C7orf33, LOC100128542, GOSR1, AP2B1, COPRS, OR6S1, NGDN, ATP1A1-AS1, ATP1A1, SLFN13, MIR4523, ZNF425, ZNF786,
RHEB, PRPF38B, AHCYL1, FNDC7, SLFN11, TRIM45, SLC16A4, SLFN12L, CPD, H4C5, CD2, GALNT11, LRRC61, ZBED10P, ALG14, RARRES2, EDDM3B, RNASE12, GALNTL5, RNASE11, SSH2, LINC00641, GIMAP4, STXBP6, GIMAP6,
MAB21L3, LOC100506459, HENMT1, TBX15, PEX12, RNASE6, GIMAP2, LSM7, SPPL2B, GIMAP5, HNRNPC, MIR4724, GIMAP1-GIMAP5, GIMAP1, DOT1L, RNASE9, SNORD7, SLFN14, OR11H6, SPATA42, OR4E2, RPPH1, H2BC7, TTC5, H2AC7,
VTCN1, LINGO3, TLCD4, GIMAP7, LOC100129831, RHOT1, OR11H4, DAPK3, TEFM, CCNB1IP1, SNORD126, ARGFXP2, FLJ31662, FABP5P3, LOC100506596, LINC01003, DIRAS1, F3, GPSM2, LOC100505940, CUL1, TLCD4-RWDD3, ARHGAP29, CD58, H3C4,
MIR548AC, ASCL2, LRRC37B, SH3GL1P1, ADAP2, EEIG2, ATCAY, EMBP1, STXBP3, NSRP1, SLFN12, AP3D1, JSRP1, PLEKHJ1, MIR1227, SF3A2, LINC01160, AMH, MIR4321, SMIM24, DOHH, FZR1, EZH2, ABCD3, MIR3184,
MIR423, KCNA3, EFCAB5, MIR637, LRIG2, OR11G2, NMRK2, MRPL54, MATK, RAX2, BRDT, XRCC2, RNF135, MFSD12, GFI1, GNA11, PEAK3, MACROD2-AS1, SUZ12, HMG20B, RBM15, DUXAP9, POTEM, LOC100653149, OR11H2,
CLCC1, EEF2, DPRXP4, H4C4, LOC400768, NBPF4, WDR47, H2BC6, KMT2C, TEKTIP1, OR4N5, OR4K17, PRR14L, GIPC3, LINC01349, MIR548F4, CDC14A, CD101, SNORD37, GNG7, FLJ36000, WARS2, CRLF3, PALMD, FRRS1,
GPR88, VAV3-AS1, ATAD5, HRCT1, SPAAR, TAF1L, RWDD3, GCLM, MIR942, CTTNBP2NL, TTF2, OR4L1, ZFR2, VCAM1, ABCA7, MIR4256, SLC16A1-AS1, CACTIN-AS1, TSPAN32, CACTIN, NBPF6, EXTL2, OR2S2, NTNG1, KRTAP5-5,
C11orf21, LMNB2, CNN2, TBXA2R, KRTAP5-4, OR4K13, UTP6, CASQ2, TIMM13, GADD45B, ZNF493, RECK, EVI5, RPAP2, SLC16A1, EPHX4, KRTAP5-3, BTBD8, C1orf146, OR4K14, RTCA, KRTAP5-1, KRTAP5-AS1, S1PR1, NUDT2,
AKR7A2P1, VAV3, MIR553, LOC646021, DUSP8, MIR675, LSP1, CD53, MAP1LC3B, DIPK1A, H19, MIR4733, SLC30A7, TNNT3, IGF2, MIR4686, IGF2-AS, KRTAP5-6, RTCA-AS1, LOC100505570, FAM99B, MIR483, GLMN, LRIF1, KRTAP5-2,
DPH5, MOB2, MIR4298, RAP1A, SLC25A24, TH, OR4K15, TTTY7B, TTTY2, TTTY21, TTTY8, TTTY1, ARHGAP45, MRPL23, KIF24, SBNO2, KISS1R, OR4K1, CEPT1, ZNF527, LOC400590, DRAM2, FAM99A, CAPZA1, IFITM10,
CTSD, LOC729987, DPYD-AS1, MAGI3, DPH1, LINC01002, WASH5P, MIR1302-11, OR4F17, FAM138F, MRPL23-AS1, SPAG17, POTEG, R3HDM4, PLPPR5, DBT, INS, INS-IGF2, ATP8B3, UBAP2, UBAP1, TTTY22, KLF16, IZUMO4, REXO1,
CSNK1G2, AP2A2, NHLH2, BTBD2, CBARP, TOMM5, SNORA66, RPL5, SNORD21, TOLLIP-DT, DCAF12, PLPP2, TOLLIP, LOC100288123, LOC143666, PHRF1, MIR210, LOC100129620, OR4K5, PHTF1, RBMY1A3P, RBMY3AP, TTTY20, TSPY8, TSPY1,
FAM197Y1, FAM197Y3, FAM197Y7, FAM197Y8, FAM197Y5, FAM197Y2, TSPY10, FAM197Y4, FAM197Y6, TSPY3, TSPY4, MOB3A, ADAT3, PLPPR4, SCAMP4, BCL2L15, CSNK1G2-AS1, WDR3, GDAP2, B4GALNT4, CHID1, SLC22A15, ABHD17A, MIR210HG, GGT6,
MYBBP1A, PRMT6, OR4M1, RSBN1, SNX7, LRRC39, MIR1909, CDHR5, TRMT13, RAD51L3-RFFL, MIR2682, MIR137, OR4N2, OR4K2, AGL, MIR4307, SCT, LOC100131262, KCNJ18, FNBP1L, TSHB, KCNJ12, MED16, OVCA2, MUC6,
SPNS2, TNNI2, ARID3A, NLRP6, MAN1A2, POLR2E, SLC35A3, SNORD121A, PTBP1, MIR4745, LOC730081, TSPAN4, RNH1, OR4Q3, ONECUT3, PTPN22, POLRMT, FGF22, DPYD, SASS6, MUC5B, PTBP2, SLC71A1, IRF7, TMEM215,
BRSK2, LOC642426, OR11H12, POLR2L, MKNK2, DR1, MIR212, HIC1, MIR132, LOC100131564, PLPPR3, MIR3187, SYT8, AZU1, ANO9, PTDSS2, CFD, MUM1, NDUFS7, GAMT, ELANE, HRAS, RASSF7, LMNTD2, LOC692247,
LRRC56, TMEM259, DAZAP1, GPX4, EFNA2, PRTN3, CIRBP-AS1, CIRBP, PNPLA2, SNORA52, CD151, CRACR2B, RPLP2, LOC171391, LOC100506518, GATD1, CEND1, PIDD1, SLC25A22, FAM174C, TALDO1, EPS8L2, GRIN3B, TMEM80, DENND2C,
BCAS2, DRD4, NDUFB6, IFITM3, IFITM1, IFITM2, PGGHG, IFITM5, WDR18, SMG6, EBLN3P, APC2, RPS15, FAM220BP, LRP1B, ACO1, SIGIRR, PKP3, MISP, MTF2, FAM95C, ZBTB5, UQCR11, MIDN, MIR137HG,
TRIM33, MUC2, RNF38, VRK2, DRG2, DEAF1, C19orf25, REEP6, PCSK4, RIGI, ADAMTSL5, GRHPR, AMPD1, NRAS, GID4, PLK5, TOPORS, TZMP1, MEX3D, MBD3, ATP5F1D, CCDC18, TCF3, ATPAF2, TGFBR3,
LOC100507855, ACTG1P4, AMY2B, DRC3, NFIC, FAM201A, SLC25A51, TNNC1, CSDE1, TMED5, SIKE1, RNPC3, TTTY17C, CSPG4P1Y, GOLGA2P3Y, BPY2C, TTTY4C, DAZ4, DAZ3, CDY1, TTTY3, ANKRD18A, MELK, NF1, ACP7,
SMTNL2, LOC728755, OLFM3, TTTY13, EVI2A, DNAJA1P5, TOM1L2, SYCP1, MIR33B, SREBF1, EVI2B, OMG, SAE1, LZTFL1, SGSM2, AMY1B, AMY1C, EXOSC3, LOC100507131, LOC100129138, ARHGEF40, PPP6R3, APBA3, LINC00645, MIR3918,
MNT, LINC02693, PIK3R5, RNF126, SEC24A, LOC284009, RNF212B, DCAF10, NISCH, UNC13B, ALDH3A1, UBE2R2, NT5M, AMY1A, USP22, FAM27E5, WDR35, AMY2A, ZCCHC7, COPS3, ERC2, SRR, NOVA1, OR3A4P, TRMT10B,
ERC2-IT1, MIR4452, MYO15A, FBXO39, TSR1, NRADDP, SLC47A2, SNORD91A, SNORD91B, EVPLL, OLFM4, RNU6-78P, ALDH3A2, PRPSAP2, XAF1, MIR3183, CHDH, PIRT, IL17RB, SOX1, EIF4E3, KRT17P5, LGALS9C, TMEM238L, LGALS9B,
KRT16P3, CDRT15L2, WNT5A, BPY2B, GOLGA2P2Y, CDY1B, TTTY4B, TTTY3B, TTTY17B, STAB1, LRTM1, SLC10A2, NDEL1, COL11A1, METTL16, CCDC144CP, CACNA2D3-AS1, NT5DC2, CCDC144NL, LOC653513, TCAIM, MIR1284, MIR4795, POU1F1, CHMP2B,
OR3A1, ARGLU1-DT, TEX30, POGLUT2, SOHLH2, ACOD1, VGLL3, BTF3P11, ST7L, CCDC144BP, FAM106A, USP32P2, GPR180, TBC1D28, CPAP, UQCC5, FOXP1-IT1, TTTY23, ARGLU1, ZNF286B, FOXO3B, POLR1D, OR3A2, LOC100506944, LINC00443,
OPA3, SPECC1, ADAMTS9, DNAJC3-DT, TEKT1, ZNF654, C3orf38, CCDC169-SOHLH2, TGDS, EPHA3, PKNOX1, HTR1F, MITF, KIF9-AS1, TPTE2P1, NALF1, TVP23B, GPC6, FBXW10, PDZRN3, SNTN, AP4B1-AS1, LNX2, CGGBP1, SLC46A3,
RNU6-53P, FGF14, OR1D4, DNAJC3, PROSER1, MIR2681, LINC00460, ULK2, KHNYN, STOML3, TRIM16L, CLN5, PRKAR2A, MIR4705, OR1A1, NHLRC3, MYH13, SETD2, TAFA4, POMP, CACNA2D3, FGF14-IT1, PDE4DIP, RNF17, FRMD4B,
GPR27, CFAP20DC, ITGBL1, USP6, SOX21, FGF14-AS2, ZNF287, LOC100506371, TPP2, PROK2, LHFPL6, OR1E2, LINC00379, MGC12916, FOXP1, MAP2K3, OR3A3, OR1E1, TNFSF13B, ZNF624, LINC00327, LIG4, MIR18A, MIR20A, MIR19B1,
MIR92A1, MIR19A, MIR17, MIR17HG, LOC100288420, ABHD13, PARP4, SHISA2, SCEL, AKAP10, EZR, DOC2B, LINC02912, GPC5, MIR1267, LOC100129307, MYH10, CCDC169, SYNPR-AS1, UCHL3, MIR1205, GXYLT2, C3orf49, PRKAR2A-AS1, MYCBP2,
MIR4272, ZAR1L, MIR3938, ALOX12P2, SPCS1, SYNPR, SPATA22

Set: NCI-H2369
cell line derived from lung (Klijn et al., Nat. Biotechnol., 2015)
